GO term: rescue of stalled cytosolic ribosome
Species: Bos taurus
Database: Gene Ontology annotations
Description: A process of cytosolic translational elongation that takes place when a cytosolic ribosome has stalled during translation, and results in freeing the ribosome from the stalled translation complex.
Identifier: GO:0072344
Parent terms: is a cytoplasmic translational elongation; is a ribosome disassembly
Child terms with annotated genes: CAT tailing (1); protein-RNA covalent cross-linking repair (2); rescue of stalled mitochondrial ribosome (2)
Aspect: biological process
Evidence codes: IBA biological aspect of ancestor; IEA electronic annotation; ISS sequence or structural similarity

Genes annotated directly (10):
- DDRGK1 (DDRGK domain containing 1): involved in, IEA; ISS
- HBS1L (HBS1 like translational GTPase): involved in, IBA; IEA
- KLHDC10 (kelch domain containing 10): involved in, ISS; IEA
- LTN1 (listerin E3 ubiquitin protein ligase 1): involved in, IBA; IEA
- PELO (pelota mRNA surveillance and ribosome rescue factor): involved in, ISS; IBA
- RACK1 (receptor for activated C kinase 1): involved in, ISS; IBA
- RNF25 (ring finger protein 25): involved in, IBA; IEA; ISS
- SAYSD1 (SAYSVFN motif domain containing 1): involved in, ISS; IBA; IEA
- UFL1 (UFM1 specific ligase 1): involved in, IEA; ISS
- ZNF598 (zinc finger protein 598, E3 ubiquitin ligase): involved in, IEA; IBA

Genes annotated directly: involved in, IEA (11):
SKIC3 CDK5RAP3 UFSP2 ASCC2 TRIP4 TRNT1 NEMF ELAC1 TCF25 PTRH1 RNF14

Genes annotated directly: involved in, ISS (4):
ANKZF1, ASCC3, SKIC8, USP10

Further genes annotated to more specific terms (2):
- MRPL58 (mitochondrial ribosomal protein L58)
- MTRFR (mitochondrial translation release factor in rescue)
